L-thyroxine
Homo sapiens, DSigDB

Evidence: text mining of abstracts

Genes named with it (194):
- CSF2: PMID 21376494, 21314949, 23625193, 22220285, 24731098, 22915989
- ABCC10: PMID 20012660, 21948195, 23891399, 21724857, 20226262, 23799322
- TRAPPC9: PMID 24510745, 21803110, 19941083, 23524272, 24039233, 22481853
- RHO: PMID 21475657, 22786503, 21060789, 23778345, 21215947, 21592238
- KRT5: PMID 23609252, 23675755, 20068475, 22086679, 24107322, 21685035
- IFNA1: PMID 20148905, 23663880, 23517287, 24930451, 20022216, 22442431
- S100A1: PMID 23270903, 19655275, 20144556, 20144556, 20629554, 23928665
- CDKN2A (cyclin dependent kinase inhibitor 2A): PMID 21937739, 25083425, 21691200, 23497965, 23497965, 20332215
- IL10: PMID 23264145, 20650769, 22218218, 21551166, 21667438, 21603172
- TPM3: PMID 21717441, 22432942, 21498368, 20447896, 23514372, 22312249
- ACE (angiotensin I converting enzyme): PMID 20850853, 23645921, 21774961, 23818901, 23543433, 23543433
- LGALS2: PMID 20432733, 20450430, 22892040, 24021782, 21932338, 23235344
- AKR1B1: PMID 20718768, 20407748, 22531679, 21308728, 20670640, 24922532
- SLC4A1: PMID 20625656, 22634567, 20495756, 20014306, 20414675, 20403048
- GGH: PMID 23337053, 24297229, 20455887, 21648302, 20466630, 22448697
- FGF13: PMID 20151873, 20658735, 22445140, 24560831, 23122683, 23528862
- NCOA4: PMID 21674964, 22136268, 22027090, 21219595, 21219595, 20840674
- TSPAN1: PMID 21840785, 24816842, 24616764, 20211659, 24217429, 25005845
- SLC25A20: PMID 22279935, 19850152, 20851758, 23043431, 23328070, 20543552
- NRAS: PMID 22630346, 24875853, 23240926, 21325462, 21543427, 24862939
- GCG: PMID 24464447, 22932289, 21893952, 21893952, 23785355, 21398213
- CDT1: PMID 23754972, 20697359, 21988780, 23803106, 23803106, 22904318
- ENO1: PMID 24555167, 21744332, 21275766, 21766506, 20873772, 24776735
- NKX2-1: PMID 24813152, 21382327, 22782632, 24111789, 22555839, 23220413
- TG: PMID 23051831, 20857060, 22088524, 24283207, 20953412, 20220447
- IFNA17: PMID 20148905, 21274327, 23517287, 21861010, 20541278, 23087763
- GLP1R: PMID 23785355, 23481614, 22693487, 22031513, 20203154, 21595269
- SLC7A1: PMID 20090483, 25101534, 23316383, 20882757, 22143319, 21787667
- MRS2: PMID 21303598, 21850415, 24119047, 20464355, 24459762, 22160353
- GJA1: PMID 22753114, 19321193, 19321193, 22106244, 22106244, 22465507
- SOD1: PMID 20610536, 22476324, 22424124, 20936816, 20615127, 23658489
- TXN: PMID 21394726, 22238141, 20392995, 23991650, 23874007, 21287367
- HSD17B6: PMID 20107988, 20949269, 20704206, 21487198, 21417444, 21491114
- STAT3: PMID 21577321, 21897114, 22328572, 22328572, 24866829, 21087161
- PAGR1 (PAXIP1 associated glutamate rich protein 1): PMID 22433280, 21673375, 21461732, 21358115, 22983899, 22983899
- SLC17A5: PMID 20871813, 23283689, 21360554, 22947348, 21702297, 24941434
- BRD2 (bromodomain containing 2): PMID 21890500, 20627903, 24568556, 20529603, 22753468, 24162092
- ICOS: PMID 23597501, 22138079, 20083159, 22663548, 22069271, 24364045
- POMC (proopiomelanocortin): PMID 25105079, 22039834, 21937056, 22516685, 20706537, 24000666
- IL2: PMID 21862518, 24135055, 23750887, 22138105, 22138105, 21508145
- NELFCD: PMID 24171793, 23276963, 23661874, 21435025, 23485102, 25079457
- IGLL3P: PMID 20646373, 22419727, 22327757, 23374063, 24678333, 19681915
- PTK2B: PMID 21410283, 21940753, 20005976, 20951798, 23246288, 21196242
- IGHD2-15: PMID 21463701, 20937676, 21788297, 24095808, 21292729, 21292729
- COG3: PMID 22156468, 20471663, 23513230, 24423287, 23754825, 23783103
- AWAT2: PMID 24067080, 22224815, 21271606, 24163997, 23397758, 22007920
- LDHA: PMID 22405578, 21787667, 21674104, 24059222, 24626380, 20684993
- SLC22A3 (solute carrier family 22 member 3): PMID 24302752, 23724124, 20699696, 23435375, 20942235, 23604232
- PTH: PMID 20604733, 24490330, 24932128, 23052798, 20850853, 19946686
- JUP: PMID 22432054, 21173694, 21670544, 22387099, 23162025, 22179183
- DUOX2: PMID 23426615, 23239635, 21704604, 19779036, 24410844, 24410844
- AATF: PMID 23524272, 23460586, 24177596, 22959710, 22982053, 22982053
- HRAS: PMID 23264846, 20491778, 20653783, 21325462, 23150177, 23150177
- HBB: PMID 21506697, 22010237, 23719765, 19787787, 24283372, 22774487
- TPCN1: PMID 20685810, 22027090, 22016822, 23828865, 21084565, 23796566
- DLD (dihydrolipoamide dehydrogenase): PMID 22504278, 23324926, 20952138, 21872937, 22878528, 20100785
- TGM2: PMID 22156466, 24900123, 21159715, 22549183, 20832887, 20551013
- CKAP4: PMID 23176314, 23078135, 24341232, 23043986, 20697379, 22126378
- TCOF1: PMID 24476079, 21763260, 21763260, 23887589, 23887589, 24562933
- F9: PMID 21538966, 22711546, 22563534, 22335974, 22938406, 21999483
- CBL: PMID 22194735, 20654716, 20113374, 23298138, 24628082, 23436219
- PRL (prolactin): PMID 20938100, 23551036, 23244563, 21207638, 22448697, 23828944
- TCP1 (t-complex 1): PMID 20646376, 22628334, 22399508, 24436209, 24579969, 24760539
- TRH: PMID 21122282, 20074584, 21590647, 20129737, 22443971, 20687402
- IGF1: PMID 21880212, 20223692, 23982142, 20529603, 19821771, 23381681
- MMP9: PMID 20795858, 24276590, 23561205, 22253131, 22253131, 23150684
- TSC1: PMID 22167068, 20862373, 24631532, 22179183, 21760980, 22986535
- DIO3: PMID 22393372, 24095808, 21429942, 23554452, 23408031, 20005050
- THM: PMID 23920320, 21781535, 22405109, 21733179, 20823767, 22691525
- PLXNA3: PMID 23861458, 21952495, 23623517, 23167270, 21196700, 22156463
- TENM1: PMID 23091775, 21594702, 23149312, 22341048, 22050475, 20138424
- VIPR1: PMID 23410906, 24941347, 23811186, 21182262, 23712706, 24317684
- OPTN: PMID 24011840, 23778345, 24177601, 24758177, 21080917, 23675779
- KRT7: PMID 23663245, 21051532, 23323237, 20498130, 22014043, 22617534
- SETD2: PMID 23902621, 22151618, 23604232, 23891094, 24286852, 21835053
- FLT1: PMID 23283368, 22835607, 21751212, 21422803, 21595180, 21097568
- IGLL1 (immunoglobulin lambda like polypeptide 1): PMID 20395623, 23050788, 22316443, 21109503, 21793475, 23935272
- GNAS: PMID 21664251, 21351142, 21513912, 23076042, 21550946, 19942373
- EGF: PMID 23969601, 23316662, 21516666, 22533887, 21760980, 25076890
- FOXP3: PMID 24802957, 23249428, 22666793, 22666793, 21544672, 21544672
- SHBG: PMID 22864269, 21091751, 21422802, 21914037, 23107155, 22593590
- CXCR1: PMID 21597628, 24892751, 22054076, 20820601, 20166665, 21526831
- SERPINA7: PMID 23301702, 20079900, 21097676, 21719373, 23627199, 23458682
- PRRT2: PMID 23733107, 20348014, 21441608, 23152155, 22771697, 25020359
- MAPK3: PMID 20826269, 22344200, 22324892, 21321384, 23000762, 23132790
- PHF11: PMID 22271206, 23323237, 24436699, 22617534, 23110032, 23817694
- PAX8: PMID 22242190, 23078112, 24340305, 23511952, 21048839, 21912554
- TNF: PMID 22245291, 22865548, 21078720, 21748518, 19874329, 19874329
- CYP2C8: PMID 21512963, 21512963, 23283740, 24296842, 22855999, 22855999
- IL6 (interleukin 6): PMID 24710254, 20205113, 20205113, 19822605, 20381375, 22672862
- CYCS: PMID 23870405, 22264685, 22932725, 21185833, 22052836, 21463623
- GYPE: PMID 24054582, 21551028, 22447239, 22447239, 22185956, 22185956
- LEP (leptin): PMID 21763035, 22638834, 24710642, 22956557, 23800456, 23146791
- SLC5A8 (solute carrier family 5 member 8): PMID 24260593, 23155081, 19864324, 19864324, 23751387, 23873425
- PPARG: PMID 21778537, 22078085, 21514562, 25050010, 23778345, 23818623
- ERBB2 (erb-b2 receptor tyrosine kinase 2): PMID 24851112, 21107096, 19477664, 22712721, 23342072, 20812713
- TTR: PMID 23763488, 22741556, 21830753, 21830753, 23580146, 23584369
- ATN1: PMID 23724124, 23509363, 21220693, 24135055, 24589354, 20218960
- HPD: PMID 21142101, 23207813, 23933154, 24025583, 21779480, 22370158
- GPX1: PMID 23900777, 21787667, 23092958, 20136516, 23565426, 22046528
- ROS1: PMID 20552726, 22649319, 21622832, 24902638, 24390215, 20564565
- MTR: PMID 22889755, 23920002, 23319365, 24935240, 21311486, 24688350
- CD68: PMID 22508678, 19655275, 19448067, 21406454, 23217947, 22738343
- CYREN: PMID 24671720, 21326128, 21821262, 23458048, 24852199, 22391497
- HSD11B1: PMID 23734442, 24719634, 23641017, 23278171, 22127636, 23526236
- RNASEH2A: PMID 20138424, 23043431, 20513481, 24317228, 23328070, 20543861
- ELL: PMID 21520556, 21479684, 22288056, 20646378, 21857107, 20833330
- SCG2: PMID 20211557, 20862373, 23354781, 23998864, 23211574, 23867569
- IGFBP1: PMID 24857397, 24567186, 20091939, 21422802, 23796823, 23796823
- CNC2: PMID 22514108, 24758503, 24886234, 24512487, 20850710, 23652670
- NSG1: PMID 24657931, 22982053, 22345151, 22119715, 20138958, 20682656
- MTOR: PMID 22239433, 20299527, 23509459, 21543427, 22136849, 23828865
- CDH2: PMID 23264214, 23214316, 21499728, 21499728, 24510221, 20840012
- CYLD: PMID 24515386, 21133120, 22407419, 23872921, 20481567, 22898661
- SLC25A16: PMID 21644544, 20438787, 20083159, 22973097, 22242199, 24134039
- BDNF-AS: PMID 23246615, 23043431, 22750309, 21436126, 21142662, 23201250
- SIL1 (SIL1 nucleotide exchange factor): PMID 21837937, 23876755, 21705986, 23497585, 24904872, 22138079
- IGFBP3: PMID 20619298, 20307267, 22415807, 21478207, 22308101, 23397938
- IL27: PMID 23327801, 25079457, 25079457, 24211715, 22738343, 20016049
- DAND5: PMID 24708618, 22500101, 22389255, 23978400, 19875957, 22386953
- NCAM1: PMID 24523794, 20924280, 24715165, 21475596, 23159288, 23817694
- ACHE: PMID 23346975, 23926402, 23276158, 24317228, 19444448, 21414370
- VEGFA: PMID 20403130, 23016436, 22890443, 23718885, 25050010, 24240178
- PITX1: PMID 24103918, 23482604, 23184180, 23678326, 21964592, 22629517
- NR4A1: PMID 22664244, 21590647, 20146171, 23275305, 24844218, 22405933
- TYRP1: PMID 19604713, 22209523, 21889602, 23182427, 23574301, 23552723
- PIK3CD: PMID 21407159, 20804548, 23185308, 23246288, 23259526, 23259526
- PCNA: PMID 22553812, 20364597, 20093493, 22350610, 20181359, 20392995
- CASP3 (caspase 3): PMID 23384723, 25078603, 20807179, 21270757, 22901190, 21180995
- DDR2: PMID 23124070, 20212415, 20054554, 20211557, 21436994, 23998864
- SLC16A2: PMID 21285310, 21511238, 21952246, 23603432, 24248460, 23296175
- TACR2: PMID 21966647, 21590647, 21606073, 23154162, 20152797, 20450430
- PTEN (phosphatase and tensin homolog): PMID 21430697, 20580873, 24270409, 21407159, 21343951, 20962022
- CD34: PMID 24936737, 22075271, 20618737, 24194989, 24713391, 24687553
- SLC5A5: PMID 23562343, 23220413, 23535361, 21428212, 22540327, 22945693
- DES: PMID 23625578, 21595780, 20061119, 23635450, 21784409, 21509151
- NONO: PMID 20079381, 22975847, 20609372, 23105902, 22911165, 22378093
- CXCL10: PMID 23291435, 24722124, 21601475, 21283953, 21457060, 21457060
- GCK: PMID 23170882, 22469035, 21475596, 22563533, 23856826, 23633016
- PTPRC: PMID 21404007, 19655275, 23217947, 22267982, 20162276, 21261439
- DIDO1: PMID 23109646, 21563302, 22956722, 22222482, 22434082, 21415143
- ATM: PMID 21162688, 23809489, 23134913, 23149213, 23211574, 21134555
- CYGB: PMID 21523860, 21646438, 23691348, 23592585, 25102794, 24086568
- TP53: PMID 25083425, 20303625, 20032638, 24663284, 21183427, 20697359
- KIT: PMID 21456477, 21835435, 21835435, 22233760, 23292795, 23380809
- INS: PMID 20094821, 23902842, 24423968, 20420609, 22973308, 23513231
- ALB: PMID 21097676, 23809674, 23809674, 24405645, 21857399, 23653649
- CYP2B6 (cytochrome P450 family 2 subfamily B member 6): PMID 23592585, 21172399, 22387749, 22387749, 22447239, 22659317
- ABCA1: PMID 22271876, 22368708, 24559116, 23273524, 20230995, 20181629
- IFNAR1: PMID 24818037, 22185769, 22167496, 22470870, 21340303, 23972277
- BCL2: PMID 22537491, 21818669, 21924257, 25078603, 24867187, 24194989
- ETFB: PMID 21057891, 21599956, 20555127, 23587094, 20400237, 24960752
- EREG: PMID 20473764, 23772161, 21308728, 22014043, 20937294, 23880316
- ELF3: PMID 23414714, 25022384, 24117205, 22044815, 24945990, 24945990
- KRT6B: PMID 24630354, 22575326, 22154184, 21228434, 23584369, 21670544
- KRT19: PMID 22048513, 24021782, 22288969, 23634318, 22888980, 22888980
- REG3A: PMID 21276879, 20403220, 24822159, 23024944, 24227896, 20647117
- DECR1: PMID 24692290, 21455786, 23929758, 19779036, 21811634, 22523549
- NDUFA5: PMID 23471842, 23929758, 20028790, 22829200, 22209341, 22924387
- POLD4: PMID 24578296, 20573724, 20138958, 23325787, 25068797, 20675271
- SMUG1: PMID 22467230, 20566820, 21251421, 21989645, 22523679, 22257371
- PGR: PMID 20407748, 21107096, 23907320, 22438695, 23626564, 23420063
- EGFR (epidermal growth factor receptor): PMID 21778537, 24922693, 20845818, 24158597, 24261984, 21240064
- PNPLA3: PMID 20205113, 23684667, 22127636, 21196253, 21592831, 21454442
- CEACAM3: PMID 20094748, 23858723, 25075083, 24440099, 24394134, 22035862
- THRB: PMID 19800979, 20444926, 23235186, 24724428, 22004968, 21367965
- EPHB2: PMID 22426956, 21818706, 21131195, 22797060, 22040601, 23544999
- PRG4: PMID 20184598, 23869303, 25061735, 20810761, 20534758, 22175242
- AURKB: PMID 23014073, 20354751, 22368708, 24516902, 23798791, 22983899
- SST (somatostatin): PMID 22785510, 20926978, 20373987, 22976314, 23958483, 21970835
- CD4: PMID 24030185, 24581127, 23837283, 23249428, 22982789, 22632156
- PHETA1: PMID 21664251, 22740344, 22076163, 24184941, 23906484, 23565495
- USO1: PMID 21644544, 21660280, 22447617, 23286248, 23776902, 23064013
- GAD2: PMID 20723098, 25077089, 23155700, 21212992, 23666211, 21667438
- TSHR: PMID 21511243, 23332130, 24128431, 22095001, 24670885, 24783050
- IL4: PMID 22915989, 20650769, 22218218, 21603172, 24429829, 20201040
- ESR1: PMID 20407748, 20164697, 21894495, 22936184, 22531679, 21107096
- KDR: PMID 23818623, 21910667, 23707896, 24502390, 24028408, 24447248
- ATP8A2: PMID 22187968, 24386502, 21508663, 20812745, 20447068, 22939217
- FN1: PMID 21508391, 22505562, 20470202, 22308101, 24696692, 23267329
- CEACAM1 (CEA cell adhesion molecule 1): PMID 24121385, 20688622, 22075271, 20592361, 22751559, 20429634
- ZHX2: PMID 24240179, 21388974, 22848860, 21131195, 24955023, 23642225
- MMP2: PMID 23384723, 22901190, 22901190, 22820140, 23349314, 21909131
- TMED1 (transmembrane p24 trafficking protein 1): PMID 23176314, 23078135, 21338601, 23110032, 21046507, 21835435
- F3: PMID 21963894, 22768652, 21913954, 20614573, 20186756, 21800355
- LNPEP: PMID 24579052, 22334873, 22014950, 23122028, 21207221, 20691716
- CFB: PMID 24603950, 24103173, 24710642, 24622436, 21857470, 21253488
- SYP: PMID 20823767, 21475596, 21617524, 23817694, 22788056, 24960752
- CD55: PMID 20518411, 23609252, 19448067, 20701088, 23217947, 20403048
- EVA1C: PMID 21689387, 21187047, 24429823, 23765778, 22116358, 22116358
- CD8A: PMID 20207826, 24581127, 24657316, 20979773, 24464924, 24554510
- IGLL2P: PMID 21595417, 19475549, 23110329, 22468941, 21049461, 22663550
- VIM (vimentin): PMID 21085772, 23902621, 23611271, 24713391, 21837658, 23604232
- MPO (myeloperoxidase): PMID 24801590, 23873872, 21732471, 19823000, 20851391, 21877935
